protein O-acetylglucosaminyltransferase activity (GO:0097363)
Mus musculus, miEAA, GO Annotations indirect mature

microRNAs (13):
mmu-miR-181a-5p mmu-miR-19b-3p mmu-miR-24-3p mmu-miR-301b-3p mmu-miR-3102-5p mmu-miR-340-5p mmu-miR-34b-5p mmu-miR-466d-5p mmu-miR-466f mmu-miR-466f-5p mmu-miR-466i-5p mmu-miR-466k mmu-miR-466l-5p
